rRNA transcription
Bos taurus, Gene Ontology annotations

The synthesis of ribosomal RNA (rRNA), any RNA that forms part of the ribosomal structure, from a DNA template.

Identifier: GO:0009303
Parent terms: is a DNA-templated transcription; is a rRNA metabolic process
Child terms with annotated genes: nucleolar large rRNA transcription by RNA polymerase I (3); 5S class rRNA transcription by RNA polymerase III (2)
Aspect: biological process
Evidence codes: IEA electronic annotation; ISS sequence or structural similarity

Genes annotated directly (5):
- ANG (angiogenin, ribonuclease, RNase A family, 5): involved in, ISS
- CAVIN1 (caveolae associated protein 1): involved in, IEA
- MARS1 (methionyl-tRNA synthetase 1): involved in, IEA
- POLR1G (RNA polymerase I subunit G): involved in, IEA
- SIRT7 (sirtuin 7): involved in, ISS

Further genes annotated to more specific terms (5):
- TAF1B (TATA-box binding protein associated factor, RNA polymerase I subunit B)
- TCOF1 (treacle ribosome biogenesis factor 1)
- GTF3C1 (general transcription factor IIIC subunit 1)
- GTF3C2 (general transcription factor IIIC subunit 2)
- POLR1A (RNA polymerase I subunit A)
